Gene list: Carboplatin
Species: Homo sapiens
Database: Harmonizome dataset DrugBank Drug Targets
Description: A platinum coordination entity with cis square-planar geometry in which platinum(II) is coordinated to two ammonia ligands and a bidentate cyclobutane-1,1-dicarboxylate ligand. (Chemical Entities of Biological Interest Ontology, CHEBI_31355)
Link: http://www.drugbank.ca/drugs/DB00958
Set type: drug
Association: protein-drug associations by manual literature curation
Measurement: association by literature curation

Genes (15):
NQO1, XDH, SLC31A1, GSTT1, ATP7B, GSTM1, GSTP1, MPO, SLC31A2, ABCC2, SOD1, ABCG2, MT2A, MT1A, ATP7A
